# calcium ion import across plasma membrane

Organism: Canis lupus familiaris
Source: Gene Ontology annotations
Aspect: biological process
Evidence codes: IBA biological aspect of ancestor; IEA electronic annotation; ISS sequence or structural similarity

The directed movement of calcium ions from outside of a cell, across the plasma membrane and into the cytosol.

Genes annotated directly (1):
- TRPV1 (transient receptor potential cation channel subfamily V member 1): involved in, IBA; IEA; ISS

Genes annotated directly: involved in, IEA (14):
NALF2, CACNA1S, SLC24A2, CACNA1B, SLC8A1, CACNA1I, CACNA1H, SLC24A4, CACNA1G, SLC8A3, NALF1, TRPM1, CACNA1C, SLC8A2

Genes annotated directly: involved in, IBA; IEA (9):
TRPV2, TRPV5, TRPV3, CACNA1E, CACNA1A, CACNA1D, TRPV4, TRPV6, CACNA1F

Identifier: GO:0098703
Synonyms: calcium ion import into cell; calcium ion uptake into cell
Parent terms: is a calcium ion import; is a calcium ion transmembrane import into cytosol; is a inorganic cation import across plasma membrane; is a calcium ion import into cytosol
